Organism: Homo sapiens
Source: Harmonizome dataset Phosphosite Textmining Biological Term Annotations
Set type: biological term
Association: protein-biological term associations by occurrence of biological term in abstracts of publications describing phosphosite on protein
Measurement: association by text-mining

Genes (74):
- ABI1 (abl interactor 1)
- AKT1 (AKT serine/threonine kinase 1)
- AQP9 (aquaporin 9)
- BAIAP2 (BAR/IMD domain containing adaptor protein 2)
- CALD1 (caldesmon 1)
- CBL (Cbl proto-oncogene)
- CFL1 (cofilin 1)
- CORO1B (coronin 1B)
- CREB1 (cAMP responsive element binding protein 1)
- CRYAB (crystallin alpha B)
- CSPG4 (chondroitin sulfate proteoglycan 4)
- CTNND1 (catenin delta 1)
- CTTN (cortactin)
- DOK1 (docking protein 1)
- ENAH (ENAH actin regulator)
- EPHA3 (EPH receptor A3)
- EPS8 (EGFR pathway substrate 8, signaling adaptor)
- ERBB2 (erb-b2 receptor tyrosine kinase 2)
- EZR (ezrin)
- FOXO1 (forkhead box O1)
- FSCN1 (fascin actin-bundling protein 1)
- FYB1 (FYN binding protein 1)
- FZD3 (frizzled class receptor 3)
- GAP43 (growth associated protein 43)
- GSK3A (glycogen synthase kinase 3 alpha)
- GSK3B (glycogen synthase kinase 3 beta)
- HCLS1 (hematopoietic cell-specific Lyn substrate 1)
- ITGA4 (integrin subunit alpha 4)
- KCNK2 (potassium two pore domain channel subfamily K member 2)
- LASP1 (LIM and SH3 protein 1)
- LSP1 (lymphocyte specific protein 1)
- MAP3K11 (mitogen-activated protein kinase kinase kinase 11)
- MAPK1 (mitogen-activated protein kinase 1)
- MAPK14 (mitogen-activated protein kinase 14)
- MAPK3 (mitogen-activated protein kinase 3)
- MAPK9 (mitogen-activated protein kinase 9)
- MCC (MCC regulator of Wnt signaling pathway)
- MSN (moesin)
- MYH9 (myosin heavy chain 9)
- MYL12B (myosin light chain 12B)
- MYL9 (myosin light chain 9)
- NF2 (NF2, moesin-ezrin-radixin like (MERLIN) tumor suppressor)
- NFKBIA (NFKB inhibitor alpha)
- NOS3 (nitric oxide synthase 3)
- NTRK2 (neurotrophic receptor tyrosine kinase 2)
- PAK1 (p21 (RAC1) activated kinase 1)
- PAK2 (p21 (RAC1) activated kinase 2)
- PARD3 (par-3 family cell polarity regulator)
- PLCG1 (phospholipase C gamma 1)
- PLD2 (phospholipase D2)
- PPP1R12A (protein phosphatase 1 regulatory subunit 12A)
- PPP1R16B (protein phosphatase 1 regulatory subunit 16B)
- PPP1R1B (protein phosphatase 1 regulatory inhibitor subunit 1B)
- PRKCA (protein kinase C alpha)
- PTK2 (protein tyrosine kinase 2)
- PTK2B (protein tyrosine kinase 2 beta)
- PTPRB (protein tyrosine phosphatase receptor type B)
- PTPRH (protein tyrosine phosphatase receptor type H)
- PTPRO (protein tyrosine phosphatase receptor type O)
- PXN (paxillin)
- SRC (SRC proto-oncogene, non-receptor tyrosine kinase)
- SSH1 (slingshot protein phosphatase 1)
- STMN1 (stathmin 1)
- TGFB1I1 (transforming growth factor beta 1 induced transcript 1)
- TIAM1 (TIAM Rac1 associated GEF 1)
- TLN1 (talin 1)
- TRPV1 (transient receptor potential cation channel subfamily V member 1)
- VANGL2 (VANGL planar cell polarity protein 2)
- VASP (vasodilator stimulated phosphoprotein)
- VIM (vimentin)
- WAS (WASP actin nucleation promoting factor)
- WASF2 (WASP family member 2)
- WASF3 (WASP family member 3)
- WASL (WASP like actin nucleation promoting factor)

Gene list: pseudopodia
